# cellular response to cadmium ion

Organism: Aspergillus nidulans FGSC A4
Source: Gene Ontology annotations
Aspect: biological process
Evidence codes: IEA electronic annotation

Any process that results in a change in state or activity of a cell (in terms of movement, secretion, enzyme production, gene expression, etc.) as a result of a cadmium (Cd) ion stimulus.

Genes annotated directly (1):
- adB (adenylosuccinate synthase): involved in, IEA

Further genes annotated to more specific terms (1):
- hmt1 (protein HMT1)

Identifier: GO:0071276
Synonyms: cellular response to cadmium
Parent terms: is a response to cadmium ion; is a cellular response to metal ion
Child terms with annotated genes: cellular detoxification of cadmium ion (1)
